Organism: Gallus gallus
Source: Gene Ontology annotations
Aspect: molecular function
Evidence codes: IEA electronic annotation

Genes annotated directly (1):
- ANXA1 (annexin A1): enables, IEA

GO term: phospholipase A2 inhibitor activity
Binds to and stops, prevents or reduces the activity of phospholipase A2.
Identifier: GO:0019834
Parent terms: is a phospholipase inhibitor activity
